Organism: Homo sapiens
Source: Harmonizome dataset HMDB Metabolites of Enzymes
Set type: metabolite
Association: protein-metabolite associations by manual literature curation
Measurement: association by literature curation

Genes (34):
APOA1, APOA4, APOA5, APOB, APOC3, APOE, CD36, CEL, CES1, CETP, CPT1A, CPT1B, CPT2, DGAT1, DGAT2, LIPA, LIPC, LIPE, LIPF, LIPG, LPL, MGLL, MOGAT1, MOGAT2, MOGAT3,
MTTP, P4HB, PLB1, PNLIP, PNLIPRP1, PNLIPRP2, PNPLA3, PNPLA4, SLC27A1

Set: TG(20:3n6/20:1(11Z)/20:3n6)
Link: http://www.hmdb.ca/metabolites/HMDB53785
